# ZNF236 (zinc finger protein 236)

Organism: Homo sapiens
Source: ChEA3 tissue library, prostate
Content: genes co-expressed with the factor in samples of this tissue

Co-expressed genes (300):
ZNF407, TNRC6B, KMT2C, CHD6, BPTF, MAML3, WDFY3, HELZ, EP300, MGA, NCOR1, KMT2A, ZNF462, BLTP1, MYO9A, RP11-274B21.1, VPS53, CHD9, CDK13, CDK12, HERC1, UBN2, KANSL1, ATAD2B, MLH3,
TNRC6C, SYNRG, BIRC6, DENND4C, PCLO, ZNF264, ASH1L, SON, CLEC16A, TET2, DOP1B, FAM193A, BOD1L1, ZNF160, SETBP1, USP34, ZNF609, SPDYE16, MRTFB, FBXL20, MBD5, EP400P1, SPDYE3, RALGAPA1, ZNF483,
ALMS1, PHC3, USF3, AFF1, ZNF431, UTRN, ZZEF1, N4BP2, DAAM1, VPS13C, ZNF557, ZNF782, ZKSCAN1, ZBTB25, ATXN7L1, CRYBG3, ATXN2, ZNF587, NFAT5, ZNF652, INO80D, LRCH3, RAB11FIP1P1, SLC60A2, ARID1B,
SMAD2, MAGI1, IRGQ, MED13L, MAPKAPK5, SMG1P1, ZNF808, SPG11, HECTD4, ADGRV1, GOLGB1, ATM, ZNF417, BAZ2B, TSC1, PPP1R9A, MPDZ, CREBBP, CLMN, WDR7, SMG1, LRRC37A2, POU2F1, LPP, RSKR,
SCAPER, DIP2A, BRWD1, ZNF141, HOOK3, SCAF8, ZNF721, RP11-188C12.2, ZNF841, ATG2B, KDM5A, ZNF611, EPG5, ATF7IP, REV3L, UTY, MAVS, ARFGEF1, NHLRC2, ZNF451, CHD2, ZNF621, AFF4, VMAC, TP53BP1,
EVC, ZNF382, RNF213, PIAS2, RPL32P3, BRAF, XRN1, NCOA6, RIF1, NKTR, FRYL, SMAD4, RREB1, MECP2, ZNF292, TTC3, TRIP11, PLEKHA5, ESCO1, MINDY2, SETD2, PARD3B, DYRK1A, BRD10, ATRX,
ZNF506, ZFP14, CPLANE1, SCAND2P, ZC3H6, ZNF445, ZNF814, SENP5, SCAI, GARRE1, HIPK2, EHMT1, PHACTR2, ZBED6, RELCH, WNK1, CC2D2A, NBEA, ZNF507, LIG3, SPICE1, NRDE2, SPIN2A, ERCC6L2, ZNF8,
SMG1P3, AC141586.5, ARL17B, ZNF577, KAT6A, LONP2, ERC1, SBF2, PHYKPL, NF1, DDX17, LRRC37A4P, DCAF16, RC3H1, SIK2, CSPG4P12, RBM33, EXOSC6, NPHP3, ZNF70, LONRF2, MON2, TAF1, IQCN, SYNE2,
ANKRD36, AFDN, CEP350, ZNF587B, ZNF641, ZNF418, MACF1, SHPRH, LRRC37A3, ZNF667, CATSPER2, RAPGEF2, ZNF548, ZNF549, GPATCH2L, ZNF606, NFIA, BCLAF3, CCDC186, GCC2, ZNF891, LRP6, L3MBTL1, SMG6, EEA1,
DOCK5, KALRN, GK5, ZBTB37, ZNF460, EP400, MDM4, SENP6, GOLGA6L9, INSR, ATXN7, YLPM1, NCBP3, SLC24A1, ZNF493, RP11-124L9.2, STX17, POLR2J3, ZNF780B, CDKL5, ARHGEF9, ITPR1, GOLGA4, RNF169, SMARCA2,
MDN1, ANKRD36B, SECISBP2, ZNF844, AKAP13, TNRC6A, SLX4IP, STAG3L2, PAN3, ZNF268, WDR27, SNX29, ZNF91, LATS1, PIGL, ZNF280D, CLK3, ZNF649, TACC1, SIN3A, ZNF333, UBAP1L, CGNL1, ZNF791, LRRC37B,
SCAF11, ANKRD17, BRWD3, PLEKHM3, MPV17L, ZNF562, DOP1A, PATJ, ZNF708, DYNC2H1, NR2C2, GARNL3, OGT, CFLAR, ZNF766, CRYBB2P1, ZBTB20, TAOK1, CTD-2245F17.3, AAK1, XRRA1, TULP4, SIPA1L3, ZNF532, NFIC
